GO term: phosphocholine phosphatase activity
Species: Macaca mulatta
Database: Gene Ontology annotations
Description: Catalysis of the reaction: phosphocholine + H2O = choline + phosphate.
Identifier: GO:0052731
Parent terms: is a phosphatase activity
Aspect: molecular function
Evidence codes: IBA biological aspect of ancestor; IEA electronic annotation

Genes annotated directly (2):
- ALPL (alkaline phosphatase, biomineralization associated): enables, IEA
- PHOSPHO1 (phosphoethanolamine/phosphocholine phosphatase 1): enables, IBA; IEA
